BL531 (MCM10)
Homo sapiens, Harmonizome dataset NURSA Protein Complexes

Set type: protein complex
Association: protein-protein complex associations by identification of protein in complex recovered using IP-MS
Measurement: protein complex by immuno-precipitation followed by mass spectrometry

Genes (455):
ABCF1, ACTA1, ACTB, ACTC1, ACTL6A, ACTN3, ACTN4, AFG2B, AHCTF1, AHCYL2, AHNAK, ALDOA, ALYREF, ANLN, ANP32A, ANXA2, AP3S1, API5, ARF1, ARF4, ARFGAP2, ARHGEF2, ARL1, BAG6, BBX,
BLM, C12orf57, CAND1, CAPZA1, CAPZB, CBX3, CCAR1, CCAR2, CCNB1, CCT2, CCT3, CCT4, CCT5, CCT6A, CCT7, CD2AP, CDC5L, CDK9, CDKAL1, CDT1, CEP170, CHD8, CKAP5, CLASP1, CLASP2,
CLTC, CNOT1, CNOT2, CNOT9, COIL, COPZ1, CPS1, CPSF7, CTNND1, CYFIP1, DCD, DDB1, DDX17, DDX21, DDX23, DDX39A, DDX3X, DDX3Y, DDX46, DDX5, DDX50, DDX52, DDX56, DHX15, DHX9,
DIAPH3, DIDO1, DKC1, DNAH5, DNAH8, DNM1L, DNM2, DNM3, DSG1, DSP, DYNC1H1, DYNLL1, DYNLL2, EBNA1BP2, ECT2, EEF1A1, EEF1A2, EEF1D, EEF1G, EFTUD2, EIF2B4, EIF2S1, EIF2S2, EIF4A1, EIF4A2,
EIF4A3, EIF4G1, EIF5B, ELAVL1, ELL, ELOA, ELOB, ELOC, EPRS1, EWSR1, EXOSC10, EXOSC6, EXOSC8, EXOSC9, FASN, FEN1, FIBP, FIP1L1, FLNA, FLNB, FNBP4, FUBP1, G3BP1, GAPDH, GATAD2A,
GATAD2B, GCN1, GMNN, GNL3L, GPSM1, GTF2I, GTF2IRD1, GTF3C1, GTF3C2, GTF3C3, GTF3C4, GTF3C5, GTSE1, H1-1, H1-3, H2AC18, H2AC8, H2BC10, H4C16, HCFC1, HDAC1, HDAC2, HDLBP, HEATR1, HELLS,
HLTF, HMGA1, HNRNPA0, HNRNPA1, HNRNPA2B1, HNRNPA3, HNRNPAB, HNRNPC, HNRNPD, HNRNPF, HNRNPH2, HNRNPK, HNRNPL, HNRNPM, HNRNPR, HNRNPU, HRNR, HSD17B4, HSP90AA1, HSP90AB1, HSPA1B, HSPA1L, HSPA2, HSPA5, HSPA6,
HSPA8, HSPB1, HSPD1, IFI16, IGFBP3, ILF2, ILF3, INF2, INO80E, INTS1, INTS13, IQGAP1, IRF2BP2, KDM1A, KHDRBS1, KHSRP, KIF11, KIF14, KIF22, KIF23, KIF2C, KIFC1, KNOP1, KPNA2, KPNB1,
LAS1L, LMNA, LMO7, LOC100130283, LRRC40, MAD1L1, MAGED2, MATR3, MCM10, MCM7, MDC1, MEF2D, MKI67, MLH1, MSH6, MTA2, MTREX, MYBBP1A, MYO1F, NAT10, NDRG1, NELFCD, NES, NFATC2IP, NFRKB,
NHP2, NIBAN2, NOLC1, NONO, NOP2, NOP56, NOP58, NOP9, NPM1, NR2F6, NSUN5, NTPCR, NUCLEOLIN, NUMA1, NUP107, NUP153, NUP160, NUP205, OSBPL10, OSBPL9, PARP1, PAXIP1, PBRM1, PCBP1, PCBP2,
PCBP3, PCNA, PDXDC1, PFKP, PFN1, PGK1, PHF8, PHGDH, PLOD1, PLOD3, PNO1, POLD1, POLDIP3, POLR1A, POLR1B, POLR1C, POLR1G, POLR2A, POLR2H, POU2F1, POU2F3, PPIB, PRDX1, PRDX2, PRDX6,
PRKDC, PRPF19, PRPF3, PRPF4, PRPF40A, PRPF6, PRPF8, PRR12, PTBP1, PTBP2, PWP2, QKI, RAB1B, RAB33B, RACGAP1, RAD50, RANBP2, RANGAP1, RAVER1, RBBP7, RBM14, RBM15, RBM25, RBM39, RCOR1,
RFC1, RFC2, RFC3, RFC4, RFC5, RFX5, RGPD3, RIF1, RPA1, RPA2, RPL10, RPL11, RPL13, RPL18, RPL19, RPL21, RPL22, RPL23, RPL23A, RPL24, RPL31, RPL35, RPL5, RPL6, RPL7,
RPL7A, RPL8, RPLP0, RPLP1, RPLP2, RPRD2, RPS13, RPS14, RPS16, RPS18, RPS2, RPS20, RPS24, RPS25, RPS27A, RPS3, RPS3A, RPS4Y1, RRM2, RUVBL1, RUVBL2, RXRA, RXRB, S100A9, SAMD1,
SCAF4, SCAF8, SCARB1, SEPTIN10, SEPTIN2, SEPTIN6, SEPTIN7, SEPTIN9, SERBP1, SF3B1, SF3B2, SF3B3, SF3B4, SF3B6, SFPQ, SH3KBP1, SHCBP1, SIN3A, SLC46A3, SLTM, SMARCA4, SMARCA5, SMARCAD1, SMARCC1, SMARCC2,
SMC1A, SMC2, SMC3, SMC4, SNAPC4, SNRNP200, SNRPA, SNRPA1, SNRPB2, SNRPC, SNRPD2, SNRPD3, SNRPE, SNRPF, SNU13, SPATS2, SPTAN1, SPTBN1, SRP14, SUPT16H, SYDE1, SYNCRIP, TAF10, TAF4, TAF6,
TAF9, TANC1, TANC2, TARDBP, TBL3, TCOF1, TFG, THOC1, TKT, TMPO, TOP1, TOP1MT, TOP2A, TOP2B, TP53BP1, TPR, TRIM28, TRIM33, TRIP11, TRIP13, TRRAP, TUBA1B, TUBA1C, TUBA3E, TUBB,
TUBB2A, TUBB3, TUBB4B, TUBB6, TUBB7P, U2AF1, U2AF2, UBA5, UBA52, UBAP2L, UBE2S, UBL4A, UBR5, UBTF, USO1, USP39, VIM, WAPL, WDR3, WDR36, WDR82, WIZ, WRNIP1, XPO4, XRCC6,
YBX1, YWHAB, ZC3H11A, ZNF839, ZYX
